FENITROTHION CTD 00005961
Homo sapiens, Enrichr library DSigDB

Set type: genes related to a drug: targets, kinase assay hits, perturbation signatures and literature links
Resource: http://tanlab.ucdenver.edu/DSigDB/DSigDBv1.0/

Genes (15):
- AHR (aryl hydrocarbon receptor)
- AR (androgen receptor)
- BCL2 (BCL2 apoptosis regulator)
- CYP19A1 (cytochrome P450 family 19 subfamily A member 1)
- CYP1A1 (cytochrome P450 family 1 subfamily A member 1)
- CYP1A2 (cytochrome P450 family 1 subfamily A member 2)
- CYP2A6 (cytochrome P450 family 2 subfamily A member 6)
- CYP2B6 (cytochrome P450 family 2 subfamily B member 6)
- CYP2C9 (cytochrome P450 family 2 subfamily C member 9)
- CYP2E1 (cytochrome P450 family 2 subfamily E member 1)
- CYP3A4 (cytochrome P450 family 3 subfamily A member 4)
- LCAT (lecithin-cholesterol acyltransferase)
- SLC22A2 (solute carrier family 22 member 2)
- SLC22A6 (solute carrier family 22 member 6)
- VDR (vitamin D receptor)
